Organism: Homo sapiens
Source: KEA3, Cheng.PPI library
Content: binding partners compiled by Cheng and colleagues

Interacting proteins (50):
ACTN1 ACTN2 ACTN4 ALDH3A2 ATF1 ATP2A2 CALM1 CAMK2B CAMK2D CAMK2N2 CDK5R1 CDK5R2 CEBPB CHAT CHMP5 CREB1 DAPK2 DLG1 DLG3 EGFR ETS1 GFAP GIT1 GRIA4 GRIN1
GRIN2B HDAC1 HDAC5 HSF1 ITGB1BP1 ITPKA KRT18 LRRC7 MAPT MPDZ NOS1 NR2F6 PDC PLCG1 PPM1F PSMC5 RCHY1 RIMS1 SMAD2 SRF SYNGAP1 TANC1 TGM5 YWHAB YWHAQ

Kinase: CAMK2A (calcium/calmodulin dependent protein kinase II alpha)
